Charcot-Marie-Tooth disease type 1
Homo sapiens, Rat Genome Database disease ontology annotations

A Charcot-Marie-Tooth disease characterized by demyelination of the peripheral nerve axons.

Identifier: DOID:0050538
Synonyms: Charcot Marie Tooth disease, type I; Charcot Marie Tooth, type 1; hereditary motor and sensory neuropathy type 1; hereditary type I motor and sensory neuropathy; HMN distal type I; HMSN1
Parent terms: is a Charcot-Marie-Tooth disease
Child terms with annotated genes: Charcot-Marie-tooth disease type 1H (1); Charcot-Marie-tooth disease type 1I (1); Charcot-Marie-tooth disease type 1J (1); Charcot-Marie-Tooth disease type 1A (3); Charcot-Marie-Tooth disease type 1F (1); Charcot-Marie-Tooth disease type 1D (1); Charcot-Marie-Tooth disease type 1C (1); Charcot-Marie-Tooth disease type 1B (2); Charcot-Marie-Tooth disease type 1E (2); Charcot-Marie-Tooth disease type 1G (1)
Evidence codes: IAGP association of genotype and phenotype

Genes annotated directly (8):
- DYNC1H1 (dynein cytoplasmic 1 heavy chain 1): IAGP from ClinVar; IAGP from ClinVar PMID:25741868
- EGR2 (early growth response 2): IAGP from ClinVar PMID:10371530; IAGP from ClinVar PMID:10502832; IAGP from ClinVar PMID:10762521; 4 more
- GDAP1 (ganglioside induced differentiation associated protein 1): IAGP from ClinVar; IAGP from ClinVar PMID:28492532
- MPZ (myelin protein zero): IAGP from ClinVar PMID:10071056; IAGP from ClinVar PMID:10093067; IAGP from ClinVar PMID:10214757; 53 more
- PMP22 (peripheral myelin protein 22): IAGP from ClinVar; IAGP from ClinVar PMID:10078969; IAGP from ClinVar PMID:10093067; 32 more
- PRX (periaxin): IAGP from ClinVar; IAGP from ClinVar PMID:15197604; IAGP from ClinVar PMID:28492532
- SH3TC2 (SH3 domain and tetratricopeptide repeats 2): IAGP from ClinVar; IAGP from ClinVar PMID:16199547
- TRPV4 (transient receptor potential cation channel subfamily V member 4): IAGP from ClinVar PMID:28492532

Genes annotated directly: IAGP from ClinVar (8):
LITAF, NEFL, AARS1, MORC2, FIG4, MFN2, KIF1B, LRSAM1

Further genes annotated to more specific terms (6):
- FBLN5 (fibulin 5)
- ITPR3 (inositol 1,4,5-trisphosphate receptor type 3)
- MT-ATP6 (mitochondrially encoded ATP synthase 6)
- NRG1 (neuregulin 1)
- PMP2 (peripheral myelin protein 2)
- POLR3B (RNA polymerase III subunit B)
